# ribosomal large subunit binding

Organism: Gallus gallus
Source: Gene Ontology annotations
Aspect: molecular function
Evidence codes: IBA biological aspect of ancestor; IEA electronic annotation

Binding to a large ribosomal subunit.

Genes annotated directly (4):
- NEMF (nuclear export mediator factor): enables, IBA; IEA
- NMD3 (NMD3 ribosome export adaptor): enables, IEA; IBA
- LTN1 (listerin E3 ubiquitin protein ligase 1): enables, IBA
- EIF6 (eukaryotic translation initiation factor 6): enables, IBA; IEA

Genes annotated directly: enables, IEA (5):
GTPBP6, MTRFR, OLA1, MTRES1, DHX33

Further genes annotated to more specific terms (4):
GTPBP10, MALSU1, MPV17L2, NDUFAB1

Identifier: GO:0043023
Parent terms: is a ribosome binding
Child terms with annotated genes: mitochondrial large ribosomal subunit binding (4)
